Transcription factor: BACH1 (BTB domain and CNC homolog 1)
Species: Homo sapiens
Database: TransmiR v3, literature

Activated microRNAs (1):
- hsa-mir-375: PC3;22RV1, ChIP, Luciferase reporter assay; PMID 35532539
